# polycystic kidney disease 8

Organism: Homo sapiens
Source: GenCC gene-disease validity submissions

Genes (1):
- NEK8 (NIMA related kinase 8): moderate (autosomal dominant, Ambry Genetics)

Identifier: MONDO:0971178
